microRNA set: ZBTB41
Species: Homo sapiens
Database: miEAA, miRTarBase mature

microRNAs (18):
hsa-miR-374b-5p, hsa-miR-3128, hsa-miR-126-5p, hsa-miR-4795-3p, hsa-miR-3924, hsa-miR-365b-3p, hsa-miR-551b-5p, hsa-miR-3149, hsa-miR-4799-3p, hsa-let-7c-3p, hsa-miR-5588-5p, hsa-miR-365a-3p, hsa-miR-3923, hsa-miR-4328, hsa-miR-4720-5p, hsa-miR-496, hsa-miR-93-5p, hsa-miR-6868-5p
